Organism: Homo sapiens
Source: Harmonizome dataset DisGeNET Gene-Phenotype Associations
Set type: phenotype
Association: gene-phenotype associations curated from genetic association studies
Measurement: genetic association by data aggregation from genome-wide association and other genetic association studies

Genes (8):
- CHSY1 (chondroitin sulfate synthase 1)
- COG8 (component of oligomeric golgi complex 8)
- HDAC8 (histone deacetylase 8)
- MED12 (mediator complex subunit 12)
- PPP2R1A (protein phosphatase 2 scaffold subunit Aalpha)
- TRIP12 (thyroid hormone receptor interactor 12)
- ZBTB20 (zinc finger and BTB domain containing 20)
- ZNF292 (zinc finger protein 292)

Gene set: Clinodactyly
An angulation of a digit at an interphalangeal joint in the plane of the palm (finger) or sole (toe). (Human Phenotype Ontology, HP_0030084)
Link: https://www.disgenet.org/browser/0/1/0/C1850049
